# Arnt2 (aryl hydrocarbon receptor nuclear translocator 2) (part 2 of 3)

Organism: Mus musculus
Source: TFLink, small- and large-scale evidence

Targets, continued:
Rbbp4 Dennd6b Pdcd6ip Utp25 Abi1 Nr6a1 Rasgrf1 Fnbp1 Rps26 Prkaca Rac3 Map3k14 Nr4a3 Hpf1 Unc5a Fth1 Ccn2 Gm10549 Pla2g6 Prkrip1 Rps18 Gm5447 Slc11a2 Smg9 Sall2
Dusp26 Phf14 Fabp5 Daw1 Zfp597 Gigyf2 Lrrc27 Gnl3l Taco1 Ca1 Cdkn2c Aldh6a1 Taf9b Vps35l Maf Nudt2 BC049762 Atp13a3 Egln2 Fam53a Ascc1 Kpna1 Btg1 Tpmt Fat1
Srgap1 Uap1 Cops7b Tmem192 Sh3bp4 Tesk1 Get3 Smcp Spata45 Mob3c Chd3 Smoc1 Ap1s2 Aldh2 Pelo Eri2 Mcrip2 Otud7b Brsk2 Aars2 Ndn Padi2 Rmdn3 Trpm7 Rtf1
Cd164 C1ql2 Pet117 Mrpl11 Armc5 AY074887 Inava Mrps34 Ccdc177 Rsf1 Tut1 Lamc1 Marchf1 Nkap Dclk1 Brinp3 Tiparp Ric8a Aldh1a3 Esrp1 Cacnb3 Prpf6 Bsn Hapln4 Tsku
Gpr157 Rfc3 Abhd3 Cant1 Pcx Nacad Washc4 Meaf6 Gstm5 Cdk15 Soat1 Dsn1 Ttll13 Abcd1 Nsfl1c Dlg3 Prr3 Tcerg1 Foxj2 Zfp770 Ccdc174 Nsg2 Ltbp4 Snrnp70 Cep19
Rbpms Numa1 Saxo2 Lmf2 Atrx Ip6k1 Kctd8 Usp21 Tmem203 Phf13 Atp5mf Snapc2 Tatdn2 Arf6 Nfkbib Pcdhga2 Dclre1c Cdk5 Mrpl40 Ap1g2 Odc1 Tet2 Spag4 Clta Arap1
Parg Tsen2 Plpp4 Rad9b Gm42878 Dnajc30 Bcl2l11 Spata33 Tmem168 Tmprss11a Dnajc13 Hadh Sstr2 Ybx3 Wtap Wscd2 Zdhhc8 Pou4f1 Ttc39b Ankrd63 Pnma8b Atp13a2 Leo1 Rfc2 Higd1a
Rps6ka1 Sema6c Cdc14b B4galt6 Sall3 Mrap2 Eef1g Bbc3 Fut9 Kbtbd3 Rab21 Pradc1 Ube2w Abca14 Hdac1 Gatc Gm21985 Lrrn2 Yeats4 Efna1 Sfpq Sphk1 Tdrp Dthd1 Poc5
Becn1 Cfap97d1 Arhgef12 Carnmt1 Herc2 Slc31a2 Map7 Crtc3 Cnst Thrb Clgn Gclc S100a4 Sdad1 Bambi Hrh3 Gramd4 Cox6b1 Nes Nt5c Atp1a3 Nbdy Ift80 Asrgl1 Herc1
Madd Serf2 Sphkap Nsrp1 Kcnd2 Rraga Puf60 Nt5m Aloxe3 Mesd Hpgds Prc1 Gm5464 Lrrk2 Pex1 Cog5 Map3k4 Lrp1 Klhdc3 Tcf15 Zfp655 Kifc3 Ccdc167 Kbtbd4 Gm42791
Nhp2 Zfand1 Ghitm Izumo4 Ankrd29 Sdr39u1 4921504E06Rik Gm26620 1700113H08Rik Ccdc159 Ubr1 Cfap53 Zfand3 Fchsd1 Fnbp1l Mtcl1 Cdk5r1 Sh3gl1 Nop9 Sft2d2 Cnppd1 Mrrf Armh1 Slpi Med17
Sp2 Tmem229a Maged1 Fastkd3 Dll4 Arhgdia Smim8 Ints6l Cuedc1 Macrod2 Ankrd24 Spdye4b Bysl Actg1 Gm42688 Mri1 Oxsr1 Pcdhgc3 Nectin1 Cript Hes5 Prdm2 Marchf3 Slc5a6 Dclk2
Ppt1 Kash5 Ctbp1 Arhgef26 Smg6 Tas1r1 Exosc4 Esf1 Ptp4a3 Cdc5l Arhgap42 Arpc5l Ubxn2a Dohh Efna3 Ift140 Timm10 Sirt6 Pgap4 Casd1 Knstrn Agpat3 Tmem129 Il7 Msl2
Cd24a Serp2 Nptx2 Stc2 Sntg2 Mettl28 Penk Psme1 Ankrd37 Tubb2b Atf5 Tmem200a Ccdc136 Gon4l Wdr81 Hdac11 Masp1 Thumpd2 Kcnj12 Epb41l1 Rnd2 Oplah Pfkfb2 Ckap2 Git2
Pbdc1 Proser2 Zmat4 Las1l P4ha2 Ccdc163 Pde1c Chst15 Rit1 Atg9a Abhd15 Kif20b Tmem223 Zkscan3 Fbxl6 Sh3kbp1 Jdp2 Dmtn Rtn4r Hhat Ndufa2 Rab29 Slc27a4 Snca Trav3-3
Sirt4 Cbs Atad1 Zfx Tada2b Zpbp2 Plaa Eif2b4 Ufsp1 Nrep Rfx2 Kti12 Scamp4 Foxm1 Ss18l1 Zbtb8b Phactr3 Nsmce3 Prr7 Copg2 Pdcd2 Rapgef3 Tmem121b St6galnac5 Sar1a
Lyst Hps4 Gamt Rpl24 Mrpl54 Ccdc92 Dhrs13 Sord Tifa Cox4i1 Mfsd6 Ctps2 Zfp664 Fancl Capza2 Mark1 Slc25a14 Rpl27a Stard3 Wbp1l Phb2 Oga Iqgap3 Abcd3 Rrm1
P3h1 Sgo2 Cenpc1 Armc1 Arl5b Srxn1 Supt5 Ryr3 Uba2 Snrk Map4k4 Axl Cpne4 Snrnp25 Trub2 Gm8369 Cpt1c Relb Stard4 Rgs10 Srrm2 Zfp106 Map1s Zfp472 Lpar4
Eef1a1 Gsto1 Zranb2 Trim24 Tom1l2 Atad2b Dnlz Atp2b1 Nkrf Mov10 Tbc1d10a Tubgcp3 Eif4h Tab2 Ppa2 Pycr1 Tbrg1 Tmem64 Trip13 Itfg1 Rpl27 Shc1 Ajuba Pla2g7 Prxl2c
Tgm2 Vta1 Prkcq Syde2 Arb2a Rasgef1a Zfp799 Dusp23 Rbm12b1 Nkain1 Elovl6 Gabrb2 Cemip2 Rc3h2 Cyb5r4 Metrnl Snx9 Brwd1 Slc38a9 Myo6 Ppm1b Zswim1 Zfp691 Ano4 Psd2
Slc25a4 Por Cd200 Cdc37l1 Ubash3b Afap1l2 Ldhb Rab22a Tmem175 Gm43552 Coro1b Bnc2 Mllt11 Furin Nans D17H6S53E Smg1 Celsr2 Ets2 Dusp4 Nsun4 Rwdd2b Them4 Rnf157 Desi1
Crot Gspt1 Zfp715 Slc29a1 Tbc1d31 Klf11 Dip2a Tmx4 Fgf9 Ogfod3 Zfp143 Mfsd2b Dcp2 Bsdc1 Pde8b B3galt4 Zfp335 Shc2 Serinc1 Exoc3 Alkbh6 Phf11 Cdnf Neurl1a Gng8
Adamts6 Btbd1 Khk Gtf2ird2 Cox6c Topbp1 4930524J08Rik Crabp2 Nabp1 Mertk Dmac1 Anapc10 Ppm1h Psmb2 Kansl3 Akap5 Ripor1 Khdc4 Ppm1g Cuta Atrn Ppard Midn Slf2 Cpox
Hnrnpd Tmem126b Amigo1 Shc4 Mvb12b Gfod2 Ovol2 Hspa5 Ift43 Cfap100 Ppid Rab30 Rasal1 Mapkapk3 Pcid2 Cfap126 Lmnb2 Prom1 Asb6 Casp8ap2 Rps12 Zfp229 Ncoa5 Mdm4 Cyp1a1
Evx1 Asnsd1 Pja1 Bcat1 Cyp24a1 Rcn3 Tex2 Fabp3 Sars1 Rnaseh2c Ric1 Tmem135 Cog4 Mturn Tufm Uso1 Lamtor2 Ccdc54 Ino80b Chmp5 Decr1 Tomm20 Mettl23 Smc2 Bdnf
Ccdc106 Haus2 Tcp11l1 Tango6 Grk4 Copg1 Bcl9l Rnf207 Zfp784 Gm11627 Slain1 Diras2 Cdk4 Ndrg1 Clstn3 Ppfibp1 Exo5 Shmt2 Ap2a1 Adamtsl3 Etfbkmt Wdr11 Fam220a Gtf3a Rplp0
Rab40c Suox Degs1 Cdh23 Rbm7 Dcaf10 Cxadr Hbegf Arid5b Naxd Abcc8 Pou6f1 Ttc39c Igdcc3 Hr Mex3d Zfp553 Kcnt2 Ndor1 Gtf2a1 Mef2a Ppp2r3a Ipo8 Edaradd Tmem81
Mmp17 Mppe1 Gpr160 Eny2 Dagla Lmx1a Oxld1 Olig1 Pabpn1 Map1a Nip7 Nthl1 Paox Zer1 Sgms2 Tmem204 Cops7a Ndufs5 Dph1 Fos Htatsf1 Tmem63b Mettl14 Hadhb Nt5dc2
Zfp639 Camkv Blnk Nploc4 Riok2 Pfkp Itgb3 Eln Gm21738 Dctn2 Tcf12 Oard1 Zfp804a H1f3 Myo5a Bbs2 Tmem258 Snx18 Tia1 Eva1c Ywhaq Get4 Cyp4x1 Rogdi Nfatc2ip
Camkmt Naa60 Ankrd34a Tekt1 Huwe1 Shd Lrrcc1 Cpd Btf3 Sdr42e1 Lrrc58 Dipk1c Elp3 Zfp558 Vash2 Hcfc1r1 Rab43 Serpinb7 Il1rapl1 Dot1l Eif3j1 Tgfa Mbd6 Lman2l Zfp148
Hccs Timp3 Fcf1 Setd1a Tm7sf2 Cenpv Ice1 Ep400 Mims1 Commd5 Cops5 Sh3bgrl3 Pacs2 Zfp689 Paqr9 H1f4 Actr5 Arnt2 Pidd1 Rad50 Iqgap2 Ddx59 Naf1 Polg Ankrd2
Zic1 Rnasel Sipa1l1 Gpbp1 Wdr12 Cep76 Atp8a1 Wrnip1 Nell2 Wdr83os Pitpna Dkk3 Mageh1 Pus1 Uqcrc2 Gdf1 Zfp709 H2ax Papss1 Fkbp2 Arhgef4 Eftud2 Itch Txnip Adgb
Phka2 Osgin2 Dennd1a Naga Traip Pnrc1 Sarnp Pmf1 Klhl5 Pmp22 Iars1 Rab8a Agl Itgb8 Rint1 Tmed7 Tacc2 Sspn Drc2 Mosmo Mybphl Ttk Zzef1 Fkbp8 Elp1
Tmem191 Mtmr1 Zc3h12c Porcn Fbxo38 Cct3 Slc38a7 Akip1 Rbmxl1 Nradd Gtpbp3 Ddx55 Dnaja4 Rtl8b Far1 Taf1c AU041133 Fam229b Sccpdh Eif4e2 Galnt1 Tle2 Eri3 Rrp9 Marchf9
Rps27a Mrpl30 Tex30 Mdp1 Dnajb12 Bub1 Mterf2 Hsf1 Il1b Lcmt1 Lyar Hexa Slc22a17 Fut8 Wdsub1 Rptor Ankrd12 Zfp267 Ccdc191 Rpl21 Itga8 Ptges2 Slc35b2 Nfkbia Tll1
Golga2 Sec22a Plp2 Podn Nprl3 Pram1 Amer3 Marchf10 Nceh1 Crhr1 Dhx57 Syt11 Pcsk1 Ergic1 5730522E02Rik Rpl4 Hgh1 Mpp1 Ccnd1 Tbccd1 Plpp6 Cmas Lig4 Poln Bhlhb9
Rrp8 Zfp455 Gdap1l1 Rcbtb1 Anapc2 Usp4 Snap29 Coa5 Kcnq1 Pcca Msantd1 Mettl8 Adamts9 Bpifb5 Skp1 Stk38 Mtus2 Rab34 Rcan1 Tpt1 Tfeb Zfp300 Ptpn13 Clk1 Sack1f
Gldc Insr Cfap36 Coq9 Cdc37 Dixdc1 Rem2 Osbpl1a Spata13 Grm3 Poldip3 Abcb7 Ern1 Snx4 Yju2 Psmg2 Primpol Mto1 Anp32e Iqcc Rlf Ruvbl1 Peg3 Atp6v0a2 Tst
Pdzd2 Stag3 Ankrd27 Dennd2c Mttp Stam2 Mex3c Rcor2 Reps1 Tlcd2 Vstm5 Matcap1 Mras Limch1 Cdc42ep4 Calu Pals2 Bmp2 Tmx1 Ctbs Tmem209 Csdc2 Cfap263 Tm9sf4 Galnt17
Bms1 Arhgap23 Ajm1 Abcd2 Gse1 Nkx1-1 Ahi1 Plxnc1 Vdac1 Dtx1 Nasp Malsu1 Anxa6 Arhgap35 Dtx2 Cenpp Pum3 Eif4enif1 Fyttd1 Smyd5 Yme1l1 Plekhj1 H2ac21 Cars1 Rnf13
Srp19 Txndc17 Tmem132a Pde6d Actr1b Pcmtd2 Or4c35 Coa3 Tsc22d2 Cpsf3 Elob Chrnb2 Zfp697 Ccdc40 Rab7b Nxn Tm2d3 Galk1 Gna11 Gpr37 Nudcd1 Dlat Ubap1 Pnpla7 Zfp407
Ark2n Ifi203 Cers6 Zfp82 Tfdp1 Ddx47 Fap Ms4a1 Trnau1ap Rpl37 Actb Srbd1 Tspyl2 Mapk4 Gpr151 Taf10 Alpk1 Sigmar1 Scai Btg2 Mink1 Kcnk1 Fam114a1 Fan1 Ubn1
Rps13 Ccnt1 Kcnab1 Arf2 Zscan22 Dusp7 Mff Slc12a9 Sh3bp2 Nbea Ndufs6 Dap3 Babam1 Sart3 Kcnh5 Fundc1 Nr2f6 Ift20 Cog8 Prr11 Zfp830 Ubn2 Pdgfc Grina Bod1l
Unc5d Ryr2 Spata2 Clip3 Mapk9 Mx2 Mepce Bicc1 Acp6 Zfp326 Gins2 Id1 Rpl32 Zfp81 Sox21 Mad2l2 Slc27a3 Lifr Laptm4a C2 Lin52 Cnpy4 Sort1 Tns3 Fbxl8
Pag1 Jakmip2 Fam72a Dvl3 Slc35h1 Pusl1 Zfp825 Cnot6l Hs6st2 Gatad2a Ehmt1 Cep85 Esco2 Sulf2 Adck2 Slc35f3 Med28 Asph Avl9 Zfp459 Rab4a Psmb3 Zfp275 Gng5 Aimp1
Sin3a Limd2 Gfra1 Pcsk2 Duox2 Rev3l Tlcd5 Tmem259 Anxa7 4930522L14Rik Synm Haus7 Fntb Map10 Myl1 Ssh1 Rab11fip4 Erbb4 Smad9 Mgmt Rprd2 Fgf16 Rps27 Syne3 Coa7
Bivm Riok3 Azi2 Ppp2r5c Zfp9 Actr2 Fdps Vps28 Evc2 Pom121 Hsp90ab1 Ankrd42 Irf2 Brox Samd1 Slc12a8 Luzp1 Tap1 Ttc4 Mn1 Cx3cl1 Morf4l2 Grhl2 Fam117b Fam8a1
Pgghg Cyb561a3 Mrps18c Zpr1 Surf6 Hsd17b4 H2ac11 Ext2 Uck2 Ogfr Phf12 Oxa1l Cdh20 Bltp1 Sik2 Polr3b Plekhb1 Hira Rprm Scaf1 Scn2b Mrps26 Gatd3a Mrm1 Pemt
Erbin Timm9 Ikbip Nipal2 Sh2d3c Yy1 Fhad1 4930408O17Rik Dph2 Pigh Lrp10 Irgq Ptgr2 Lmtk3 Insyn1 Rnaseh2a Itga6 Cfap57 Rbm4 Ndufc1 Slc6a15 Mettl1 Aipl1 Cobll1 Sptbn2
Mea1 Eif2s3x Fech Gfm1 Zrsr2-ps1 Cops9 Fgf12 Lmntd1 H1f2 Wdr70 Cnot2 Doc2a Eif4g2 Oxnad1 Shprh Zfp281 Npl Ctso Dglucy Dtd2 Gnb4 Sidt2 Surf1 Lrrc28 Mier2
Chchd4 Pard3 Map4k1 Mapre2 Fzd3 Brf1 Nipal3 Med18 Bcl10 Aadat Stag2 Mphosph10 Dusp3 Thsd1 Clp1 Rnf19a Cdan1 Mrpl53 Zbtb1 Pnpla2 Farp1 Sil1 Dpy19l2 Mrpl18 Gramd1a
Lrrc3 Fxr2 Aff4 Uqcrh Nckap1 5530401A14Rik Cenpf Zbtb3 Tspyl5 Ifngr1 Iqch Bcl9 Ankrd46 Mtmr14 Orai1 2610042L04Rik Scnm1 Chrdl2 Kyat1 Prr18 Gtf3c2 Dlc1 Nrsn1 Cux2 Lsm7
Orc5 Adnp2 Dcun1d4 Iqgap1 Mlh1 Prkce Cs Sgk3 Sh2b2 Lipt1 Dlgap1 Bmerb1 Gfpt1 Cenpt Mtres1 Trpc4ap Ubtd2 Samd4 Tnpo3 Dctn5 Prkar2a Cbfa2t3 Poll D16Ertd472e Hydin
Zfat Epdr1 Zc3h11a Ifitm7 Rps27l Smchd1 Cox7c Bmp2k Ran Galnt18 Zfp763 Cenpa Grcc10 Tatdn1 Trappc10 Exosc5 Pcgf5 Thap11 Rhbdl1 Sowahc Ltv1 Ncbp1 Slc41a2 Pak1 Ggnbp2
Nucb2 Fam76a Extl1 Eif2b1 Ercc6l Simc1 Kit Dnph1 Jcad Ids Dok6 Plag1 Zfp3 Ebf4 Alg8 Pfkfb3 Nfxl1 Pfn1 Map7d2 Ift38 Ccdc18 Eif2a Me2 Dst Zcrb1
Slc35f6 Lrch1 Yy2 Vwa3b Inpp4a Pigk Zfyve16 Unc5b Dscaml1 Med12l Rbm8a Prim2 Pigx Dnase2a Gm10300 Rps4x Pkn3 Med26 Ctbp2 Dynlt2b Csk H3c2 Ydjc Ccnl1 Nucks1
Aph1c Fmn2 Kcnj9 Zfp777 Suco Grk6 Ets1 Prpf39 Kctd17 Incenp Dscc1 Rasl10b Gucd1 Gtf3c4 Tbc1d7 Capn7 Nmral1 Fbxo24 Mcm7 Creld2 Lsg1 Pamr1 Zbtb37 Cryl1 Gm16223
Dync1li2 Sec16a Slc6a6 Ubap1l Tpst2 Vps45 Prdx6 Lin7b Rnf145 Setmar Vac14 Ntm Tmub1 Rapgef6 Pcdh15 Nt5c1b Crat Dync1h1 Kcnt1 Zfp354c Rpl7a Npas2 Cln5 Ahsa1 Pnpt1
Map2k2 Map3k11 Slc35f4 Lims2 Akap7 Atp8b5 Rif1 Ccdc127 Arl13b Rpf2 Irf2bpl Prr36 Golga4 Ckmt1 Epha4 Arf1 Dct Ccdc126 Trabd2b Nav2 Supt7l Eif1ad Efnb3 Gpr63 Acer2
Nfia Slc39a7 Selenok Tent4a Zcchc7 Maml1 Slc38a6 Taf4 Psma3 Cdh7 Dennd6a Tuba3a Clasp2 Mrps17 Snx2 Bag2 Sap30 Mastl Usp49 Ttpal Klhl35 Vamp2 Sorcs3 H2bc27 Aim2
Pygl Dnai1 Acoxl Mrpl9 Dnajc2 Emc2 Svil Wnt7b Rassf5 Slc8b1 Chic2 Psmc2 Anp32b Rabepk Tmem240 Rabl2 Gatm Borcs6 Cdca5 Adrm1 Srp68 Ndc1 Or12k5 Snx5 Chrne
Nptxr Tph2 Lif Cnksr3 Lman2 Iah1 Nmbr Snu13 Phf8 Ccdc102a Rps16 Zfp706 Cetn4 Zfp420 Abcc4 Tnc Btn2a2 Slc39a3 Tbx3 Slc39a14 Zik1 Apobec1 Snta1 Mdm2 Zfp318
Syndig1 Slc25a42 Hsd17b10 Zbtb43 Ralgps1 S100a11 Rnf43 Fbxo30 Smad2 Tmem143 Ash2l Vps52 Socs7 Daam2 Batf2 Araf Zfp146 Lcor Cactin Rerg Txndc16 Dvl2 Gins4 Fn3krp Spata1
Jag1 Mlf1 Cebpd Utp18 Specc1 Nras Slc25a35 Ptcd3 Rsbn1 Gtf2h4 Rpl37a Fam81a Polr2j Smo Baz1a Mc5r Mei4 Det1 Sdc1 Tmem68 Zscan21 Epha8 Heatr6 Ctnna3 Cdkl3
1700010I14Rik Klhdc1 Catsperd Cryzl1 Arhgap17 Traf5 R3hcc1l Cpa6 Higd2a Scoc Garre1 Tnks Sike1 Clpb Klf4 Stk35 Ell Pspc1 Mfhas1 Tab3 Stk38l Acaa2 Btaf1 Cep350 Hmg20a
Ubxn1 Mettl4 Hrk Celf5 Mgarp Has3 Map2k6 Tbc1d2 Slc37a4 Ercc6 Rpl17 Zcchc9 Kxd1 Fbll1 Tmem117 Npc2 Rgs17 Pfas Spata31e2 Pxmp2 Cul3 Ndufab1 Otud4 Gpc2 Sys1
Fam124a Sdk2 Rbm38 Afg1l Gm11146 Dguok Vgf Pbx1 Mbd4 Cers2 Kiaa0895 Lrrc24 Rapgef1 Manea Pwp2 Ak2 Wrap53 2610008E11Rik Fn3k Tigd2 Nus1 Fig4 Snrpa Rpain Fam89a
Hp1bp3 Hpcal4 Adh5 Pigs Ccdc60 Gfra4 Creb3l2 Etaa1 Usf2 Acbd5 Ctnnd2 Irak1 Mafk Abhd11 Ehbp1 Sbf1 Galr3 Marchf8 Lmbr1l Celf1 Dlgap4 Zfp334 Ndnf Syn3 Tshz1
Entpd5 Zbed6 Nexmif Noc4l Cacnb4 Ep300 Pou4f2 Copz2 Mrpl16 Morn2 Tsacc 4931422A03Rik Polr2e Lgals1 Ttl Ptger3 Gtf2e1 Zbtb49 Szt2 Cdk19 Tiam2 Hace1 Fbxo10 Syngr3 Smap1
Lrp6 Akt3 Adra2b Lnx1 Snx10 Ndrg2 Gart Lrfn3 Ecrg4 Ric8b Hars1 Sntb1 Sstr4 Kri1 Trank1 Insig1 Afdn Gpx8 Rwdd2a Ccna1 Fbxl5 Hexim2 Metap1 Erich2 Psma1
Cgrrf1 Lcp1 Ptpn1 Kcnq4 Sumo1 Ebna1bp2 Ficd Chd2 Phc3 Ivd Tenm4 Bcas1 Ca8 Sertad4 Lsr Ctdnep1 Slc41a3 Zfp266 Camk4 Otub2 Itgb3bp Siah3 Gpat3 Brf2 Pus7l
Prr13 Ccdc43 Jrk Pgap1 Xpo7 Kif13b Swt1 Etfb Ralgds Hectd2 Mrpl57 Toporsl Sgsm2 Elf2 Snai1 Srp72 Tubb5 Nup133 Rbms2 Carm1 Doc2b Etf1 Ttpa Npas4 Cdipt
Exoc7 Stk39 Fzd1 Emx1 Vcan Gm37240 Sel1l E2f5 Mtg2 Atg10 Ercc8 Faf2 Dkc1 Tk1 Sem1 Kcnb2 Yeats2 Rad51c Ca10 Fhip2a Ywhah Tex10 Aldh18a1 Hint2 Arx
Mapk6 Emc10 Nek6 Gabrb3 Csnk1e Ing4 Ap2s1 Zfp872 Rtn3 Foxk2 4933427D14Rik Klhl13 Csmd2 Dnajc9 Washc5 Prkd2 Asic1 Tceanc2 Birc6 Fam107a Ube2d3 Ifrd2 Pde10a Ilf2 Mapk1ip1l
Ppm1k Dnajc8 Klhl25 Taok3 Maea Lamb2 Xkr7 Bltp3a Pitrm1 Fanca Plekhb2 Eef2 Hmx1 Ube2a Ctnna1 Trim23 Dus1l Ccnh Smc5 Mvb12a Pdp2 Slc7a6os Trib1 Ramp2 Wipi2
Zfp286 Arl2bp Apbb2 Nkd2 Mrpl58 Cmip Prkca Shank1 Bcap31 Rpl9 Kcnc1 Mrpl32 Cspg5 Btbd10 4933407L21Rik Fbxo48 Ddx3y B3gat3 Bpnt1 Ptpn2 Vps36 Dnajb9 Cwc15 Cep131 Gldn
Actr6 Peli2 Bod1 Prag1 Nkiras2 Usp34 Phldb2 Scn1a Sgpp2 Amd1 Wdr45b Epb41 Hnrnph2 Sacm1l Ssh2 Pofut4 Acsl4 Gabrg1 Scrn1 St3gal6 Armcx5 Naa16 Fis1 Tmem263 Dbil5
Kmt2a Gm10643 Zup1 Tomm7 Plcl1 Cacul1 Man1c1 Cox14 Ripk1 Slc30a3 Tle3 Ppif Crb1 1600014C23Rik Ahdc1 Cpsf4 Rab11fip2 Itprid2 Zdhhc3 Ccn3 Snhg16 Cadps2 Sgpp1 Napepld Ppp4r4
Nme6 Necab3 Zfp948 A330017A19Rik Slc29a4 Creb3l1 Mafg Oxct1 Cald1 Phrf1 Qpctl Pitpnb Baiap2 Tiprl Atg4d Apold1 Zfp65 Sgo1 Ndufv2 Katnal2 Nhsl2 Ppa1 Phactr1 Ikbkb Pdhx
Arid4b Kdm3a Spock1 Crybg2 Atp2b2 Iftap Kcnh1 Ssbp3 Ppp1r10 Svip Zfp385b Mfap3 Tbcc Wwtr1 Xrcc4 Pgam5 Astn1 Pomt2 Timp2 Pcbp4 Dock3 Exoc6 Pno1 Klhdc9 Ppp4r2
Aatk Smr2l Pabir2 Tenm3 Bmyc Sack1d Nptn Tceal3 Atl1 Ttc17 Ino80c Gdpgp1 Alkbh7 Slc36a4 Pithd1 Opn1sw Ubl3 Dhrs3 Zfp202 Rab11a Wdr6 1700069L16Rik Jade3 Elmo3 Bmpr1a
Map2k3 Tsga10 Trmt112 Hes1 Lrtm2 Faah Setx Cbln3 Aen Phax Bcl2l2 Cip2a Ikzf5 Clk4 Col1a1 Slc4a4 Itgb5 Tspan6 Rimbp2 Cyria Oser1 Pdp1 Zswim5 Slc4a10 Mcl1
Rnf128 Rpl12 Gpr176 Diaph2 Fam90a1b Prrg1 Tmem184b Egfem1 Apcdd1 Swap70 Dab2 Cdkl1 Arhgap28 Dab1 Dynlrb2 Kcnma1 Trim68 Unkl Dennd3 Vwa8 Or8g34 Ss18l2 Zfp871 Gphn Apobec4
Hspa4 Urb1 Relt Prepl Mapk8 Tpp2 Pcdh1 Rab33a Zfp263 Cyp4f13 Sdccag8 Mycn Abca5 Foxa3 Ptpn18 Emd Map3k5 Hspb7 Or10aa1 Tsg101 Smurf1 Ripk2 Arid5a Sox9 Prpf40a
Cdk5r2 Spindoc Tbc1d13 Fuca1 9130213A22Rik Cutc Kctd18 Tspyl4 Nme3 Rpusd1 St3gal2 Nr1d2 Csnk1g1 Arsg Akt2 Zfpm2 Nsmaf Clcc1 Tpm3 Cog2 Klhl28 Arfrp1 Foxj1 Gpkow Pheta1
Pfdn6 Cplx1 Gpr108 Gas2l3 Sh3gl3 Plppr1 2010109A12Rik Slc6a9 Mapk14 Iffo1 Vim Yes1 Elfn2 4930519G04Rik Dll3 Erp44 Zpbp Slc25a24 Traf3 Pip5k1b Rpl36 Slc3a2 Bnip2 Cep250 Carmil1
Angel2 Brwd3 Tmem220 Tbc1d16 Aph1a Plat Uxs1 Stk33 Erp29 Cad Kcna4 Mknk1 Calr Eml2 Gfer Bicd1 Bdp1 Ctnna2 Tmem130 Recql5 Focad Slc22a4 Dffb Misp3 Borcs5
Tars2 Tuba1b Mlip Magoh Usp9x Cenpl Tenm2 Rnf114 Cep97 Aqr Sytl1 Accs Endod1 Slc9a1 Tmc7 Ppp1r15a D2hgdh Eeig2 Nit2 Smc4 Dleu7 Esr2 Atox1 Hk1 Pnliprp1
Speg Rps5 Nfe2l1 Garin5a Gm9936 Fnip1 Zfp623 Prn Lrrn3 Cdca4 Ddx54 Ccdc186 Fam13c Atp6v1d Dtd1 BC024978 Dnaaf5 Naa38 Ogfod1 Snx16 Pgs1 Tbc1d9 Lgi3 Insyn2a Ddx25
Noazfp Usf3 Mapk11 F8a Hmox1 Tmem86a Tcf3 Terf2 Rbfox2 Mms19 Pcdh18 Emc8 Atg3 Lrrc74b Sgsm1 Flywch1 Arf4 Tgif1 Hdac10 Rfx4 Zfr Grn Nim1k Fam78a Tha1
Ipo4 Uba6 Ginm1 Cacna1d Pip4k2c Chtf18 Herpud2 Cstf3 Dpm1 Pdcl3 Cpe Anapc5 Ntrk2 Mrps25 Grb2 Fem1a Slc45a1 Tmem183a Ankra2 Otx1 Rspo2 Zbtb44 Arl4d Atf4 Zfp661
Fam163b Rarg Mob3b Akr1a1 Crispld2 3110070M22Rik B4galt5 Ubqln1 Nrip2 Pde4dip Rusf1 Acaa1a Ccser2 Dok7 Cast Spryd7 Gstm7 Prkar1a Pgd Epm2aip1 Tor1b Atxn7l1 Tecr Pcdh10 Zfand2b
Odf2l Slc18a1 Lmnb1 Mid1 St18 Trim8 Asb7 Naa25 Deptor Gucy1b2 Csde1 Rps21 Sema4f Sec62 Mrpl50 Slc25a20 Foxn3 Klhdc2 Bub3 Ints6 Actr8 Lgr5 Sf3b2 Rnf14 Atoh7
Pate1 Ankrd54 Msx3 Pgm3 Snx19 Myadm Ttc34 Layn Adprh Cd151 Hmox2 Prodh H2-Q10 Tmem47 Asxl1 Phyhip Rictor Magt1 Dydc1 Zfp788 Caml Wdr54 Basp1 Neurod6 Man2a1
Gm42957 Ulk2 Lactb Rnf31 Adam22 Zfp68 Ghdc Ntf5 Slc16a13 Taf1b Nubp1 Ednrb St13 Acbd7 Cep95 Oma1 Syn1 Gria4 Rev1 Mrpl13 Enpp5 Stx12 Slc16a1 Klhl4 Prdm1
Hibch Fbxl3 Pycr3 Dusp18 Cdc42se1 Galntl6 Slc35f5 Frg2f1 Tbc1d4 B3gnt2 Ppp2r2c Sox8 Hecw1 Fbxl20 Mmaa Mlxipl Tg Pkia Ank3 Trpc4 Smarcc2 Fam217b Pth1r Atp7a Mrpl48
Tmem79 Tgfbr2 Cbln1 Pms1 Zfp958 Smim45 Ribc1 Glrx5 Zc3h6 Psmb5 Znhit6 Ankrd26 Vhl Rpl41 Anp32a Mettl3 Fam216a Olfm1 Ncbp3 Tmem268 Usp31 Ppp1r11 Tmem108 Ccnj Spata24
Hddc3 Jak2 Vgll4 Sbno2 Abcb6 3300002I08Rik Tbc1d20 Pdzrn4 Mndal Prnp Myl12b Ercc3 Cep170b Pkd2 Rfc1 Gm29106 Sec16b Pdk2 Gbp4 Zkscan4 Cdk13 Sun2 Plch2 Zfp827 Ubald2
Hacd2 Fam237b Apc Rsph3b Zfp324 Bola3 Piezo2 Zswim2 Slc5a5 Lrpap1 Chmp2a Yod1 Gclm Hykk Ung Adora1 Flrt2 Dlx6 Twf1 Cd2bp2 Prkag2 Slc6a1 Eloa Macrod1 Adgra1
Cox5b Jak3 Haus8 Cpeb1 Ttll12 Plpp1 Ppp2r1a Tusc1 Lancl2 Bcr Cadm1 Haghl Pgm1 Kcnmb4 Zfp280d Slc25a33 Rps29 Rdm1 Ces1c Pam16 Cdpf1 Nudt17 Trp53inp2 Mob4 Nudt13
Txndc11 Mapk8ip3 Psen1 Hdgfl3 Tor1a Zfp523 Ist1 Paics Dlg5 Dnmt3a Mal Pmaip1 Babam2 Clip2 Nagpa Ppp6c Nek9 Slc16a6 Adamts19 Rprd1b Sdhaf4 Grip2 Calm1 Il4i1 Cyp4f16
Vps18 Slco4a1 Batf3 Xrra1 Npepps Lzts2 Atp5f1e D3Ertd751e Clmp Sema6a Keap1 Shoc2 Gm44503 Dhx33 Hc Lpar2 Ndufa12 Arhgef7 Fiz1 Zmym2 Nr1h3 Angpt1 Pfdn2 Bad Dock8
Ebag9 Ddx24 Rnf24 Zcchc4 Upk3a Garem1 Dr1 Zc3hav1l Slbp Prickle1 Sucla2 Luc7l2 Spidr Slc25a44 Trmt9b Blmh Cenpi Pde4b Il1rap Atxn3 Tmem59 Cab39 Poglut2 Tsfm Ranbp17
Knop1 Dmrt2 Mex3a Parvb G3bp2 Chm Ndufb3 Gipr Srrd Styk1 Zswim4 Rtraf Glis3 Tnfrsf21 Slc30a4 Mest Rgs7bp Gpn1 Trmt10c Ephb2 Wac Sgcz Styx Scamp2 Lhfpl4
Mrpl17 Mrpl36 Alyref2 Nfat5 Ift54 Gpn3 Ifnar2 Ppcdc Chn2 Gpr156 Tbpl1 Fhod3 Tbc1d30 Mphosph9 Zc3h15 Fhip1b Tfap2c Dact3 Optn Ndel1 Polr3a Vps16 Lcorl Dpm3 Pkd2l2
Mphosph6 Ralgapb Klhl2 Grk5 Col20a1 Hmgxb3 Kcnj11 Csgalnact2 Ptges3l Usp13 Prex1 Chst3 Rac1 Ctc1 Sgf29 Rida Braf Ska3 Gin1 Acaca Glrx Ddx50 Zfp458 Rnf138 Smyd2
Wdr37 Dhx30 Gprin1 Top2b Nckap5 Psmd4 Gsap Uqcc4 Usp29 Spata6 Kbtbd6 Galnt4 Dnah6 Relch Tnfrsf22 Cpped1 Ttll7 Tceanc Tmem67 Arl3 Trap1 Pex13 Elf3 Parp6 Dpp6
Cbarp Epha7 Top1 Hsd3b7 Dlx4 Raly Atp5mk Mnd1 Fbxw11 Gem Trim41 Mcm3ap Sh3bp1 B4galnt4 Bach1 Myo1b Pdia3 Mrps15 Ncam1 Gm3411 Rsl1d1 Map2k1 Lmo1 Cops4 Acadvl
Rasgef1b Cbfa2t2 Zfp652 H2ac6 Dok5 Isoc2a Med16 Ssmem1 Zfp560 Cotl1 Il20ra Dedd2 Dut Ly6e Tdrd3 Egr1 Psme4 Purb Upf3b Chrdl1 Idh1 Ndufaf2 Pfkfb4 Snrnp35 Timm21
Ppt2 Scn8a Timeless Galnt7 Pex11b Ppp1r15b Nos1 Angptl1 Plk1 Gm9776 Gm20431 Paqr7 Ethe1 Ift88 Lars1 Tjp1 Vma22 Trappc2b Fmnl1 Stx1b Zranb3 Ipp Nmb Pex10 Pvr
Dld Setd2 Smim10l1 Rhobtb2 Etfdh Sun3 Zbtb17 Zfp110 St7 Adck5 Nup153 Esrra Adamtsl4 Pex11a Rhbdd2 Tm9sf1 Nectin2 Fam98b Rbms1 Phf3 Cstb Mdc1 Uggt2 Entpd6 Zdhhc12
Bmal1 Rpl35a Fbxl21 Ptprj Sh2b1 Dcbld2 Irf2bp1 Dstyk Slc10a7 Uqcr11 Rpl38 Ophn1 Gsx1 Ccdc9 Gal3st3 Lancl3 Hspb2 Nalf1 Med30 Tiam1 Gmfg Flrt3 Ube3c Polr1c Skic2
Slc6a7 Inhba Pccb Abhd18 Cct2 Gabpb2 Ocel1 Ecd Rab2a Nat10 Rpa3 Adam10 Ranbp1 Gpatch3 Celsr1 Chchd7 Itga3 Usp35 Cox5a Snrpb Phtf2 Ak9 Zc3h13 Kat5 Rtkn
Aif1l Metap1d Nap1l1 Pex7 Ca4 Slc15a4 Zfp2 Aifm3 Ccdc6 Ccdc8 Ap2m1 Lrrc63 Olfml3 Brd4 Tbc1d10c Slc60a1 Mbtps1 Mfn2 Lrrc51 Vopp1 Ndufs1 BC025920 Tubb4b Tnfaip8l1 Xxylt1
Slit2 Btbd6 Mthfr Fbf1 Smurf2 Nfkb2 Hdac9 Ndufa8 Derl2 Zfp791 Cables1 Smad1 Dnajc12 Maskbp3 Pkn2 Ube2i Fbxo6 Lsm1 Entrep3 Fbxo45 Sertad1 Mmp14 2510039O18Rik Nnat Sema4a
Nid2 Zfp36 Zswim6 Arsa Grpel1 Zic5 Hat1 Dlk1 Stard3nl Tmod3 Lrrc47 Cltb Itsn2 N4bp3 Dusp2 Dnajb1 Ssbp1 Plau Hdhd3 Uck1 Ints9 Tmem41b Cog3 Pcmt1 Rpsa
Lrrc4c Pm20d2 Nsl1 Slc16a11 Prelp Ift57 Gm5113 Cggbp1 Psmd11 Rtn4ip1 Dipk1b P2rx3 Foxl2 Zfp85 Gm28036 Slc4a3 Btbd8 Morn5 Dda1 B3gnt7 Zfp57 Pias2 Fam227b Syt5 Taf12
Mcfd2 Lhx6 Mrpl22 Zfp383 Rcan3 Exo1 Pik3c2b Msx1 Map1lc3a Sptssa Mettl21a Zfp109 Wipf1 Zbtb38 Uba3 Ust Ppp1r9a Rnf215 P4ha3 Rnf150 Zfp260 Stx11 Vps4b Ints3 Trim45
Nfx1 Zdhhc7 Ypel4 Als2 Uchl1 Pigc Atxn1 Alms1 Engase Stxbp4 Kntc1 Ssbp4 Smn1 Pelp1 Otop2 Tmem71 Slc39a6 Vmac 6430550D23Rik Apeh Slmap Ark2c Rbfa Adamts3 Nutf2
Spef2 Dzank1 Fam174b Clic5 Lrrc8b Sfi1 Brca2 Sptlc2 Ddx6 Aplp1 Mast3 Skil Lamtor5 Mroh8 BC034090 Dnajc18 Brca1 Kdm5d Rtn4 Dnai2 Cibar2 Ptpdc1 Mpv17l2 Sec23b Gdpd2
Vat1 Ccdc88c Sdhc Glis2 Cavin1 Ntmt1 Med29 Arf5 Ikbkg Nefm Mzt1 Supt6 Esd Dars2 Prickle2 Trafd1 Adgrg6 Itpr3 Camk2g Adgra3 Spag17 Arap2 Tmem256 Nsun3 Psmg4
Cracd Gtpbp6 Tsc1 Ubr5 Zfp771 Slc22a15 Wdr31 Lemd2 Itpa Sfmbt2 Gpr137 Mettl9 Paip1 Mideas Cep295nl Ccdc39 Taldo1 Micos13 Il1r1 Pwwp3a Atp5pf Lbr Eif3c Foxred2 Lmtk2
Kpna6 Clptm1l Nek8 Lsm6 B4galt3 Prrc2c Mus81 Arhgap33 Slc7a11 Trnp1 Faap20 Cct7 Zdhhc24 Xbp1 Slc6a21 Git1 Sox1 Isyna1 Mrpl24 Pold1 Errfi1 Zfp536 Btg3 Trpc6 Emc4
Hopx Ubqln4 Gmeb2 P2rx4 Sesn1 Ciao2b Rab3b Drg1 Mei1 Timm13 Fosb Chst10 Pax6 Srsf3 Rwdd4a Kctd9 Zfp605 Grk2 Creld1 Smpd2 Ddx39a Dynll1 Hipk3 Hormad2 Zfp114
Pcdh11x Mars1 Asphd2 Scml4 Nfyb Sertad3 Sgip1 Tmem42 Baiap2l1 Trim59 Gm10961 Mrpl2 Vstm2b Foxred1 Crk Fsbp Aldoc Sirt7 Pot1b Adamts17 Zeb2 Mthfd2 Zdhhc6 Isy1 Tmem39a
Zfp850 Khdrbs2 Hps1 Commd3 Nfrkb Med10 Ly96 Ubqln2 Isl1 Edem1 Rnf20 Plxna2 Etnk1 Nop14 Rbak Ankrd13b Zfp628 Dync1li1 Ttll4 Epha5 Tmem63a Rps3a1 Usp16 Zdhhc5 Slc2a13
Pcgf2 A730061H03Rik Shld2 Zfp866 Snupn Sfxn2 Birc2 4930553M12Rik Mtmr6 Cbln2 Snf8 Hnrnpc Rps7 Pgr15l Camk1 Tap2 Slc17a6 Hnrnpu Faf1 D130043K22Rik Eif3i Gm13889 Eef1akmt1 Cnot3 Trmt10b
Klhl42 Eif3g Eef2k Ube2r2 Gm10762 Eif5a Caprin1 Whrn Gk5 Igfbp2 Tlcd3a Ephb6 Zcchc2 Actn1 Bcl7a Dnajc5 Asap3 Derl3 Cyp4v3 Lce1f Qrsl1 Prdm5 Mt3 Eif1a Itm2c
Ttbk1 Zfp217 Rprml Aak1 Sec24b Ccbe1 Habp4 Eif4e Hus1 Rnf8 Gipc1 Polr2i Ccny Nos1ap Fbxo47 Cst3 Tssk3 Mdh2 Apex1 Lsm8 Senp1 Zfp280c Foxp2 Galnt2 Nmrk1
Rab7 Zfp846 Mtf1 Ugcg Nr1h2 Gtf3c1 Hmgxb4 Atmin Fkbp1b Arhgap22 Clk2 Lrig2 Gzf1 Gpr61 Sh3bp5l Ube2t Szrd1 Gm7276 Trir Tmem41a Pcdh7 Chrac1 Aldoa Pcgf1 Espl1
Ptn Gm49342 Etv5 Gnal Mgme1 Bdkrb2 Traf6 Bckdha Gas2l1 Shank2 Nol4 Fgf1 Ccdc110 Orc2 Tmem167 Phactr4 Foxi3 Leng8 Tbr1 Abca2 Ankmy2 Prdx1 Hmga2 Nrarp Unc80
Adgrl2 Palmd Cttnbp2 Naaa Mdfic Arl15 Arl10 Picalm Lhx4 Cibar1 Cadm4 Helq Txnrd2 Ctdsp1 Zfyve1 Ptpn12 Polr1h Orc3 Kif3a Pigq Jade2 Ccdc137 Mief1 Etv1 Cep192
Cstdc2 C2cd4c Gdpd5 Aptx Rad23b Zw10 Nt5dc3 Ltn1 Mrpl52 Plod1 Edem3 Yipf7 Stmn2 Zc3h8 Retreg3 Mrgbp Sh3d19 Znhit3 Gm20518 Gm28778 Selenow Zfp384 Gm826 Enoph1 Junb
Tomm22 Dand5 Kremen1 Phldb1 Tnrc6c Cib1 Akt1 Il6st Kpna4 Frmd4b Rasal2 Gpam Ppp1r26 Zc3h18 Acot2 Psmd8 Abt1 Uba1 Rhoj 2210016L21Rik Edn1 Rcor1 Galnt3 Dnajb14 Wwc2
Ifit3 Pcgf6 Phlpp2 Pipox Gpr146 Slc9a9 Ndfip2 Pdia4 Ift25 Snrpg Gpatch1 Chrm2 Tmem167b Rhbdl2 Gnpda1 Cd63 Cfap46 Farsa Lin7c Sirt3 Raver2 Ckap5 Use1 H1f5 Ccdc86
Ptpru Arfgap1 Ccdc91 Sptb Uaca Sval3 Trappc11 Mtrf1l Thbs3 Dctd Prdm4 Gm5475 Tunar Uqcc2 Npm1 Fndc11 Qtman Preb Slc30a7 E130116L18Rik Shisa5 Fosl1 Syt14 Arfgef1 Oaz2
Helz Hsd11b1 Nav3 Pds5b Cacfd1 Tp63 Arhgap27 Rbm48 Col23a1 Pid1 Lrrc17 Wdr91 Retn Nudt18 Ptpn23 Plscr3 Micu2 Crh Arl14ep Tut7 Med11 Pitpnc1 Krtap1-5 Atp2a2 Kcnd1
Atl3 Dux Slc16a12 Zmym3 Cadm2 Efna2 Gpaa1 Cntnap3 Acsm5 Mrps22 Odf2 Gbf1 Cfap251 Nuak1 Chst2 Pgap2 Gm12258 Clptm1 Tedc1 Pigm Usp8 Uvrag Xiap Hoxa7 Acan
Supt20 Phf21b Chaf1b Eed Rnf146 Fam43b P2rx6 Rfwd3 Mpzl3 Fam181b Ndufs2 Cnot6 Cyp2r1 Macroh2a2 Apba2 Ppan Arhgap19 Smu1 Emc6 Eef1akmt2 Ubox5 Leprotl1 Senp2 Kctd10 Spred1
Pot1a Pgpep1l Hexb Chmp3 Necap1 Nsun2 Otulin Thop1 Ndufa13 Igsf21 Rab8b Meak7 Zfp946 Amotl2 Fbl Kank2 Tank Tmprss11b Pink1 Ik Lrrc61 Zfp446 Tef Ppp6r3 Prmt8
Aldh5a1 Mfsd2a Ryk Ift172 Foxo1 Pop1 Ctsd Axin1 Poldip2 Mfn1 Ssb Gas7 Rmi2 Pip4k2b Foxl1 Setdb2 Ctif Enpp4 Pdzd8 Vipr2 Calb2 Irak2 Syn2 Mprip Hhip
Snx3 Mt1 Gm43738 Rad54l Txndc9 Churc1 D930020B18Rik Aamdc Inpp5a Podxl2 Polr2f Elp4 Klf5 Msantd3 Klhdc8a Ugt8a Kcmf1 Tanc2 Cask Spdl1 Paqr3 Appl1 Nop2 Rad51d Serf1
Chl1 Smim12 Tagln3 Rtl6 Rps10 Tsc22d4 Cept1 Dnajc7 Tomm34 P2ry2 Kifap3 Trp53inp1 Slc38a2 Cpne1 Stxbp6 Api5 Dynlrb1 Nubpl Kiz Dnah17 Pld1 Stxbp3 Prpf8 Tbc1d1 Rhbdd1
Rtkn2 Psmd14 Casq1 Slx9 Gpr19 Minar1 Atg16l2 Pcdhgc5 Arel1 Pi4k2b Ptpa Wdr44 Rps24 Hacd3 Nr2f1 Sec11a Mettl16 Atp6v1e1 Gatb Pnpla6 Lgr4 Cdh2 Luc7l Armcx3 Sumf2
Haus1 Pianp Blvrb Ube2k Ranbp6 Snai3 Atxn1l Chsy1 Dgkq Rwdd1 Fam53c Lpcat3 Dhodh Plekhg3 Vangl1 Pomgnt1 Rnf113a1 Usp36 Rims1 Togaram1 Atp6v1e2 Prkd3 Dlx3 Sucnr1 Fbxw9
Smg7 Ppp2r5a Dhps Polr1f Adam15 Wdr74 Apbb3 Tmem74 Acsf2 Shcbp1l Med20 Riox2 Gadd45b Fip1l1 Ptprn Sos1 Fam120b Tbc1d17 Glt8d1 Or8g24 Immt Peli1 Ywhab Rnf5 Lao1
Fbxo5 Apaf1 Smad7 Prcp Pcbd2 Cyc1 Cdv3 Nsa2 Gne Gale Armcx6 Eif2ak1 Stoml2 Eif1b Ncor2 Os9 Eeig1 Atraid Slc39a9 Nlk Vwc2 Hspbap1 Psmb8 Cct6b Ndufa5
Rgs16 Alkbh2 Mapt Acvr2a Fbxw4 Ccdc13 Saxo6 Sprtn Jrkl Txnl1 Nphp1 Atosa Pym1 Cenph Plek Rbm33 C1galt1c1 Dennd10 Fgf8 Gm6658 Zdhhc14 Larp6 Sinhcaf Slc25a23 Gm9945
Tet3 Lgi1 Ext1 Zbed4 Ints4 Azin1 Usp40 Ncam2 Pdgfd Dcph1 Lhx2 Sephs1 Zbtb16 Tmem151a Zfp524 Hfm1 Lrrc73 Smc1b Orai2 Slc49a4 Meiob Rhebl1 Pgp Sox14 Brd2
Cntnap1 Ccnb1 Hspa13 Rpl14 Mrps7 Wnk1 Unc50 Coq4 Arpc4 Gm20422 Cox16 Cdyl2 Pinlyp Tanc1 Plod3 Slc25a38 Pxmp4 Camkk1 Mindy2 Nup210 Phlda3 Actr3 Tbca Igfbp3 Maged2
Apmap Rin1 Ssr1 Septin4 Taf1 Saal1 Bmp1 Cp Igbp1 Fanci Mkrn2 Yipf4 Nup93 Acad12 Ascc2 Arhgef6 Wdr1 Prkch Rbbp5 Poli Clcn6 Ubb 2310057M21Rik Patz1 Hikeshi
Memo1 Cobl Dusp22 Afmid Kynu Dffa Yap1 Lsm5 Il12b Taok2 Rab18 Taf15 Yif1a Abcg4 Fhod1 Zswim7 Rab5a Senp6 Itgb1 Scamp1 Ccdc15 Nptx1 Prdm9 Vps26b Rb1cc1
Stox1 Mrpl19 Slc71a2 Gmpr2 Ptprs Pex19 Cacna2d2 Gm20708 Dzip3 Tom1l1 Kpna3 Dhx37 Pnma1 Ostf1 Synrg Sf3a2 Xrcc5 Kdm7a Nop56 Calhm5 Tmie Col5a1 Alox15 Calm2 C1qbp
Ikzf4 Cntn4 Setd5 Nrxn1 2810408A11Rik Mad2l1bp Pin4 Mindy3 Polrmt Tapbp Tomm6 Dcun1d3 Fmr1 Slc35c1 Sema3c Baz2a Tuft1 Rpl26 Mospd3 Pllp Chic1 Rai1 Kifc2 Oaf Tspan15
Bbs5 Htra2 Rnf44 Peak1 Zkscan2 Fus Enkur Eif3a Zbtb12 Mthfsd Gkap1 Ca2 Slc35g2 Gramd1b Lbh Bckdhb Fgfrl1 Zfp236 Rad51 Kif1b Aaas Tnk2 Pfn3 Nedd8 Lrrc8c
Axin2 Elk1 Selenoh Pkp2 Slain2 Slc29a3 Nup88 Mien1 Mgat5 Ftsj3 Uhrf1 Nisch Desi2 Thbs4 Oip5 Sema6d Kctd2 Setd7 Reep3 Fnip2 Xpo6 Abl2 Pde7a Rnf4 Jun
Hnrnpa1 Gstp1 Prps1 Twnk Sv2b Slc25a28 Pogk Rmc1 Kansl1 Ric3 Tmem163 Spg7 Spta1 Hs1bp3 Bphl Smim20 Tecpr1 Chchd1 Sass6 Gpat4 Atp5mc2 Cenpx Mgat4a Xab2 Osbpl2
Rad52 Gins1 Zfp507 Map3k9 Zfp532 Six5 Max Adgrg1 Zfp408 Pik3c2a Ppp1r2 Arhgef28 Hnrnph3 Vwc2l Adamts8 Cfap47 Ggn Ipo5 Tbx6 Stmn4 Tinagl1 Lrr1 Cacng2 Kank4 Grp
Jade1 Ppp4r1 Alox5ap Spint2 St6gal2 Mettl13 Mpp2 Klhl3 Gpr155 Micos10 Ints2 Gucy1a1 Mef2d Rtl8c Lrrtm4 Ccar1 Mtss1 Sfmbt1 Slc35d1 Srrm3 Nkain4 Atp11c Iqsec3 Zfp933 Kif13a
Taf5 Ppfia1 Rpl18 Pdia5 Nicn1 Sh3yl1 Zscan25 Mrpl43 Cacna1e Msh3 Klf3 Prrc2a Gm11733 Mgat4b Ndrg4 Exoc5 Tgfbi Cc2d1b Sod1 Tll2 Cmtr1 Mcat Kifbp Coq3 Snapc3
Eif3e Cds2 St8sia5 Gen1 A330070K13Rik Plekhf2 Foxp4 Spty2d1 Tmem44 Ulk1 Prdx5 Selenoi Jmjd4 Fem1c Ca12 Tnfaip8 Taok1 Anapc13 Pnck Radil Pmpcb Golph3 Pwwp2b Ugp2 Zfp768
Cebpb Polr1e Hyou1 Palm Dpp10 Bend6 Ica1l Gng7 Dennd4a Ptbp2 Blcap Carmil3 Fbxw10 Cplx3 Smim29 Pla2g2c Rbm12 F930015N05Rik Mak16 Arid4a Zfp790 Gxylt1 Depdc1b Tmed9 Gnpda2
Amph Hpcal1 Gemin4 L3mbtl2 B430218F22Rik Supt4a Cdk2ap2 Cmtm8 Ptges3 Mplkip Cog7 Ttc16 Slc44a1 Nacc2 Gm19426 Prpf4 Atp1a1 Micu3 Rgma Usp47 Dlg1 Tmtc1 Kctd12 Nfic Nup188
Krcc1 Zkscan17 Dnah2 Scel Ctnnb1 Gemin6 Sec14l1 Rab28 Gtf2a2 Slc37a2 Baz1b Pik3ca Notch4 Cdkn2b Il4ra Rsph14 Usp5 Cep57 Tirap Atp9a Fat4 Noxo1 Mrm3 Snrpa1 Mrps14
